GO term: spermidine transport
Species: Sus scrofa
Database: Gene Ontology annotations
Description: The directed movement of spermidine, N-(3-aminopropyl)-1,4-diaminobutane, a polyamine formed by the transfer of a propylamine group from decarboxylated S-adenosylmethionine to putrescine, into, out of or within a cell, or between cells, by means of some agent such as a transporter or pore.
Identifier: GO:0015848
Parent terms: is a polyamine transport
Child terms with annotated genes: spermidine transmembrane transport (3)
Aspect: biological process
Evidence codes: IEA electronic annotation; ISS sequence or structural similarity

Genes annotated directly (3):
- SLC18B1 (solute carrier family 18 member B1): involved in, IEA
- SLC22A1 (solute carrier family 22 member 1): involved in, IEA; ISS
- SLC22A2 (solute carrier family 22 member 2): involved in, ISS

Further genes annotated to more specific terms (1):
- SLC22A16 (solute carrier family 22 member 16)
